rhombomere 4
Danio rerio, ZFIN single-gene phenotypes, by affected structure or process

Hindbrain segment or neuromere posterior to rhombomere 3.

Identifier: ZFA:0001032
Synonyms: r4
Parent terms: is a rhombomere
Child terms with annotated genes: Mauthner neuron (40)
Aspect: zebrafish anatomy

Genes whose perturbation gives this phenotype (20):
- appb (amyloid beta precursor protein b): (decreased length) WT + MO5-appb ZDB-PUB-160321-2
- cntn2 (contactin 2): (branchiomotor neuron mislocalised anteriorly) rw0Tg + MO1-cntn2 ZDB-PUB-180520-6
- ctnna1 (catenin alpha 1): (neural keel formation process quality) ctnna1<ct3aGt> ZDB-PUB-140321-15
- cyp26b1 (cytochrome P450 family 26 subfamily B member 1): (decreased size) WT + MO3-cyp26b1 ZDB-PUB-070711-40
- epha4a (eph receptor A4a): (increased distribution) fci3Tg/fci3Tg + MO1-epha4a + MO4-tp53 ZDB-PUB-180704-9; (mislocalised) WT + MO1-epha4a + MO4-tp53 ZDB-PUB-180704-9
- gbx2 (gastrulation brain homeobox 2): (apoptotic) WT + MO1-gbx2 ZDB-PUB-110317-13
- her8a (hairy-related 8a): (neuron mislocalised) WT + MO3-her8a + MO4-her8a + MO5-her8a ZDB-PUB-110602-11
- hes3 (hes family bHLH transcription factor 3): (neuron mislocalised) WT + MO1-her3 ZDB-PUB-110602-11
- hnf1ba (HNF1 homeobox Ba): (increased distribution) hnf1ba<hi2169Tg/hi2169Tg> ZDB-PUB-180628-1; (increased size) hnf1ba<hi2169Tg/hi2169Tg> ZDB-PUB-180628-1
- hoxb1a (homeobox B1a): (decreased amount) hoxb1a<sa1191/sa1191> ZDB-PUB-180303-2; (branchiomotor neuron mislocalised) hoxb1a<sa1191/sa1191>; rw0Tg ZDB-PUB-180303-2; (Mauthner neuron decreased amount) hoxb1a<um191/um191> ZDB-PUB-180628-1; 3 more
- hoxb1b (homeobox B1b): (anterior/posterior compartment boundary spatial pattern) hoxb1b<ua1006/ua1006> ZDB-PUB-180303-2; (anterior/posterior compartment boundary absent) hoxb1b<ua1006/ua1006> ZDB-PUB-180303-2; (migratory cranial neural crest spatial pattern) hoxb1b<ua1006/ua1006> ZDB-PUB-180303-2; 12 more
- ift88 (intraflagellar transport 88 homolog): (branchiomotor neuron mislocalised) ift88<tz288/tz288> ZDB-PUB-130905-5
- macroh2a2 (macroH2A.2 histone): (decreased size) WT + MO1-macroh2a2 ZDB-PUB-090914-37
- pbx4 (pre-B-cell leukemia transcription factor 4): (RoL2 mislocalised) pbx4<b557/b557> ZDB-PUB-011109-11
- ppp1r12a (protein phosphatase 1, regulatory subunit 12A): (posterior margin increased distribution) WT + CRISPR1-ppp1r12a ZDB-PUB-190911-8; (posterior margin spatial pattern) WT + MO2-ppp1r12a ZDB-PUB-190911-8; (posterior margin increased distribution) WT + MO2-ppp1r12a ZDB-PUB-190911-8
- rest (RE1-silencing transcription factor): (facial nerve motor nucleus has extra parts of type motor neuron neuron projection) rest<sbu29/sbu29>; rw0Tg ZDB-PUB-150315-2; (facial nerve motor nucleus increased volume) rest<sbu29/sbu29>; ch100Tg ZDB-PUB-150315-2; (facial nerve motor nucleus has extra parts of type motor neuron neuron projection) rest<sbu29/+>; rw0Tg ZDB-PUB-150315-2; 1 more
- spry4 (sprouty homolog 4 (Drosophila)): (decreased area) WT + MO3-spry4 ZDB-PUB-110103-6
- tdgf1 (teratocarcinoma-derived growth factor 1): (morphology) tdgf1<tz257/tz257> ZDB-PUB-070122-31
- vangl2 (VANGL planar cell polarity protein 2): (branchiomotor neuron mislocalised) vangl2<tc240/tc240>; ch100Tg ZDB-PUB-130905-5; (branchiomotor neuron mislocalised) ch100Tg; zou002Tg + MO1-vangl2 ZDB-PUB-130905-5; (branchiomotor neuron mislocalised) vangl2<tc240/tc240>; nksagff187aGt; nkuasgfp1aTg; rw0Tg ZDB-PUB-130905-5; 2 more
- wwtr1 (WW domain containing transcription regulator 1): (posterior margin absent) WT + MO1-wwtr1 ZDB-PUB-190911-8

Further genes annotated to more specific terms (36):
- auts2a (activator of transcription and developmental regulator AUTS2 a)
- cacng2a (calcium voltage-gated channel auxiliary subunit gamma 2a)
- cacng2b (calcium voltage-gated channel auxiliary subunit gamma 2b)
- camk2a (calcium/calmodulin dependent protein kinase II alpha)
- casr (calcium sensing receptor)
- ccnk (cyclin K)
- ccsapb (centriole, cilia and spindle associated protein b)
- cdh2 (cadherin 2, type 1, N-cadherin (neuronal))
- chd7 (chromodomain helicase DNA binding protein 7)
- dla (deltaA)
- dolk (dolichol kinase)
- dusp2 (dual specificity phosphatase 2)
- dusp6 (dual specificity phosphatase 6)
- etfa (electron transfer flavoprotein subunit alpha)
- fbln5 (fibulin 5)
- fbxo5 (F-box protein 5)
- gjd1a (gap junction protein delta 1a)
- gjd2a
- gmds (GDP-mannose 4,6-dehydratase)
- kcnab2b (potassium voltage-gated channel subfamily A regulatory beta subunit 2b)
- kifbp (kinesin family binding protein)
- lamc1 (laminin subunit gamma 1)
- lingo1b (leucine rich repeat and Ig domain containing 1b)
- mib1 (MIB E3 ubiquitin protein ligase 1)
- mycbp2 (MYC binding protein 2)
- myrf (myelin regulatory factor)
- nbeaa (neurobeachin a)
- notch1a (notch receptor 1a)
- rgs4 (regulator of G protein signaling 4)
- robo3 (roundabout, axon guidance receptor, homolog 3 (Drosophila))
- slc26a2 (solute carrier family 26 member 2)
- tcf7l1b (transcription factor 7 like 1b)
- tjp1b (tight junction protein 1b)
- vps11 (VPS11 core subunit of CORVET and HOPS complexes)
- wfs1b (Wolfram syndrome 1b (wolframin))
- zdhhc17 (zDHHC palmitoyltransferase 17)
